Organism: Homo sapiens
Source: Orphanet rare diseases and associated genes

Associated genes (1):
- PIK3C2A (phosphatidylinositol-4-phosphate 3-kinase catalytic subunit type 2 alpha): disease-causing germline mutation(s) (loss of function), PMID:31034465

Disease: Oculoskeletodental syndrome
A rare ciliopathy characterized by congenital cataract with secondary glaucoma, developmental delay, short stature, multiple skeletal abnormalities (spinal deformities, limb anomalies, delayed bone age), dental anomalies (oligodontia, enamel defects), dysmorphic facial features (including coarse facies, low hairline, epicanthal folds, flat and broad nasal bridges, and retrognathia), and stroke. Other recurrent manifestations are hearing loss and nephrocalcinosis.
Identifier: ORPHA:557003
Parent terms: is a Primary bone dysplasia with defective bone mineralization; is a Multiple congenital anomalies/dysmorphic syndrome-intellectual disability; is a Rare syndromic genetic deafness; is a Genetic multiple congenital anomalies/dysmorphic syndrome-intellectual disability; is a Rare genetic odontologic disease; is a Syndromic genetic cataract; is a Ciliopathy; is a Syndromic cataract; is a Rare disease with odontological manifestation
